dendritic filopodium
Xenopus tropicalis, Gene Ontology annotations

A small, membranous protrusion found primarily on dendritic stretches of developing neurons. May receive synaptic input, and can develop into dendritic spines.

Identifier: GO:1902737
Synonyms: dendrite filopodium
Parent terms: is a filopodium; is a neuron projection; part of dendrite
Aspect: cellular component
Evidence codes: ISS sequence or structural similarity

Genes annotated directly (1):
- fmr1 (fragile X messenger ribonucleoprotein 1): located in, ISS
